Gene set: ICD10 ulcerative colitis K51
Species: Homo sapiens
Database: Enrichr library UK Biobank GWAS v1
Set type: genes mapped to variants associated with a trait
Resource: https://www.ukbiobank.ac.uk/tag/gwas/

Genes (9):
ABR, C6orf47, HLA-A, HLA-DRB5, HNF4A, PSMG1, RBFOX1, TAP2, TSBP1
